Organism: Homo sapiens
Source: miEAA, NPInter precursor

microRNAs (1):
- hsa-mir-30c-1

microRNA set: ALDH5A1
